proplatelet
Homo sapiens, Harmonizome dataset GeneRIF Biological Term Annotations

Set type: biological term
Association: gene-biological term associations from literature-supported statements describing functions of genes
Measurement: association by literature curation

Genes (19):
DAAM1, DIAPH1, F13A1, FN1, GP1BA, GP1BB, GP9, MIR490, MYC, MYH9, MYL2, MYL9, MYLK, NFE2, PRKACG, ROCK1, TUBB1, VIP, VIPR1
